lymphatic system disease
Danio rerio, Alliance of Genome Resources disease annotations

An immune system disease that is located in the lymphatic system.

Identifier: DOID:75
Synonyms: disease of lympoid system; disorder of lymphatic system; disorder of lymph node and lymphatics; disorder of lymphoid system; lymphangiopathy; lymphatic disease
Parent terms: is a immune system disease; is a Hemic and Lymphatic Diseases
Child terms with annotated genes: lymphatic system cancer (380); Hennekam syndrome (3); lymphoproliferative syndrome (519); filariasis (5); splenic disease (73); histiocytosis (30); lymphedema (24); thymus gland disease (6); Lymphatic Abnormalities (47); Lymphangiectasis (3); lymph node disease (48)
Further genes annotated only to more specific terms: 633
Evidence codes: IEA electronic annotation; TAS traceable author statement

Associated genes (167):
- adam28: implicated via orthology, IEA based on ADAM28 (Hsa)
- adgrb1a (adhesion G protein-coupled receptor B1a): marker via orthology, IEA based on ADGRB1 (Hsa)
- adgrb1b: marker via orthology, IEA based on ADGRB1 (Hsa)
- aicda: marker via orthology, IEA based on AICDA (Hsa)
- apcs: implicated via orthology, IEA based on CRP (Hsa)
- arhgap5: marker via orthology, IEA based on ARHGAP5 (Hsa)
- asxl1: marker via orthology, IEA based on ASXL1 (Hsa)
- bag1 (BAG cochaperone 1): marker via orthology, IEA based on BAG1 (Hsa)
- bambia: marker via orthology, IEA based on BAMBI (Hsa)
- bambib: marker via orthology, IEA based on BAMBI (Hsa)
- barhl2: marker via orthology, IEA based on BARHL2 (Hsa)
- bcl2a: marker via orthology, IEA based on BCL2 (Hsa)
- bcl2b: marker via orthology, IEA based on BCL2 (Hsa)
- bik: implicated via orthology, IEA based on BIK (Hsa)
- birc5a: marker via orthology, IEA based on BIRC5 (Hsa)
- birc5b: marker via orthology, IEA based on BIRC5 (Hsa)
- brd7: marker via orthology, IEA based on BRD7 (Hsa)
- bsg (basigin): marker via orthology, IEA based on BSG (Hsa)
- btk: marker via orthology, IEA based on BTK (Hsa)
- ca9: marker via orthology, IEA based on CA9 (Hsa)
- casp9: implicated via orthology, IEA based on CASP9 (Hsa)
- cav1: marker via orthology, IEA based on CAV1 (Hsa)
- cbl: marker via orthology, IEA based on CBL (Hsa)
- cblb: marker via orthology, IEA based on CBLB (Hsa)
- ccnd2a: marker via orthology, IEA based on CCND2 (Hsa)
- ccnd2b: marker via orthology, IEA based on CCND2 (Hsa)
- ccne1: marker via orthology, IEA based on CCNE1 (Hsa)
- ccr11.1: marker via orthology, IEA based on CCR5 (Hsa)
- ccr2: marker via orthology, IEA based on CCR5 (Hsa)
- cd40: implicated via orthology, IEA based on CD40 (Hsa)
- cd44a: implicated via orthology, IEA based on CD44 (Hsa)
- cd44b: implicated via orthology, IEA based on CD44 (Hsa)
- cdh1: marker via orthology, IEA based on CDH1 (Hsa)
- cdkn1a (cyclin dependent kinase inhibitor 1A): marker via orthology, IEA based on CDKN1A (Hsa)
- cdkn1ba: marker via orthology, IEA based on CDKN1B (Hsa)
- cdkn1bb: marker via orthology, IEA based on CDKN1B (Hsa)
- clptm1l: marker via orthology, IEA based on CLPTM1L (Hsa)
- clu: implicated via orthology, IEA based on CLU (Hsa)
- comta: implicated via orthology, IEA based on COMT (Hsa)
- comtb: implicated via orthology, IEA based on COMT (Hsa)
- crp3: implicated via orthology, IEA based on CRP (Hsa)
- crp4: implicated via orthology, IEA based on CRP (Hsa)
- crp5: implicated via orthology, IEA based on CRP (Hsa)
- crp6: implicated via orthology, IEA based on CRP (Hsa)
- crp7: implicated via orthology, IEA based on CRP (Hsa)
- csf1ra (colony stimulating factor 1 receptor, a): marker via orthology, IEA based on CSF1R (Hsa)
- csf1rb: marker via orthology, IEA based on CSF1R (Hsa)
- ctnna1: marker via orthology, IEA based on CTNNA1 (Hsa)
- ctnnb1: marker via orthology, IEA based on CTNNB1 (Hsa)
- ctnnb2: marker via orthology, IEA based on CTNNB1 (Hsa)
- cxcl12a: marker via orthology, IEA based on CXCL12 (Hsa)
- cxcl12b: marker via orthology, IEA based on CXCL12 (Hsa)
- cxcr4a: marker via orthology, IEA based on CXCR4 (Hsa)
- cxcr4b: marker via orthology, IEA based on CXCR4 (Hsa)
- cycsa: implicated via orthology, IEA based on CYCS (Hsa)
- cycsb: implicated via orthology, IEA based on CYCS (Hsa)
- ddr1: marker via orthology, IEA based on DDR1 (Hsa)
- ddr2a: implicated via orthology, IEA based on DDR2 (Hsa)
- ddr2b: implicated via orthology, IEA based on DDR2 (Hsa)
- dnmt3ba (DNA methyltransferase 3 beta, duplicate a): marker via orthology, IEA based on DNMT3B (Hsa)
- dnmt3bb.1: marker via orthology, IEA based on DNMT3B (Hsa)
- dnmt3bb.2: marker via orthology, IEA based on DNMT3B (Hsa)
- dnmt3bb.3: marker via orthology, IEA based on DNMT3B (Hsa)
- dre-mir-152: marker via orthology, IEA based on MIR152 (Hsa)
- ebag9: marker via orthology, IEA based on EBAG9 (Hsa)
- ehmt2: marker via orthology, IEA based on EHMT2 (Hsa)
- epha2a: marker via orthology, IEA based on EPHA2 (Hsa)
- epha2b: marker via orthology, IEA based on EPHA2 (Hsa)
- ephb4a: implicated, TAS PMID:29905864
- erbb2: marker via orthology, IEA based on ERBB2 (Hsa)
- erbb3a: marker via orthology, IEA based on ERBB3 (Hsa)
- erbb3b: marker via orthology, IEA based on ERBB3 (Hsa)
- erbb4a: marker via orthology, IEA based on ERBB4 (Hsa)
- erbb4b: marker via orthology, IEA based on ERBB4 (Hsa)
- fas: implicated via orthology, IEA based on FAS (Hsa)
- fgf1a: marker via orthology, IEA based on FGF1 (Hsa)
- fgf1b: marker via orthology, IEA based on FGF1 (Hsa)
- fgfr2: implicated via orthology, IEA based on FGFR2 (Hsa)
- foxa1: marker via orthology, IEA based on FOXA1 (Hsa)
- gpx3: implicated via orthology, IEA based on GPX3 (Hsa)
- hmgb1a (high mobility group box 1a): marker via orthology, IEA based on Hmgb1 (Rno)
- hmgb1b (high mobility group box 1b): marker via orthology, IEA based on Hmgb1 (Rno)
- icam3: marker via orthology, IEA based on ICAM1 (Hsa)
- ier2a: implicated via orthology, IEA based on Ier2 (Rno)
- il13: marker via orthology, IEA based on IL13 (Hsa)
- iqsec1a: marker via orthology, IEA based on IQSEC1 (Hsa)
- iqsec1b: marker via orthology, IEA based on IQSEC1 (Hsa)
- itgb1a: marker via orthology, IEA based on ITGB1 (Hsa)
- itgb1b (integrin subunit beta 1b): marker via orthology, IEA based on ITGB1 (Hsa)
- kmt2d: marker via orthology, IEA based on KMT2D (Hsa)
- lamc2: marker via orthology, IEA based on LAMC2 (Hsa)
- lgmn: implicated via orthology, IEA based on Lgmn (Mmu)
- mir196a-1: implicated via orthology, IEA based on MIR196A2 (Hsa)
- mir196c (microRNA 196c): implicated via orthology, IEA based on MIR196A2 (Hsa)
- mmp2: marker via orthology, IEA based on MMP2 (Hsa)
- mmp30: implicated via orthology, IEA based on MMP3 (Hsa)
- mmp9: marker via orthology, IEA based on MMP9 (Hsa)
- msh2: marker via orthology, IEA based on MSH2 (Hsa)
- mta1: marker via orthology, IEA based on MTA1 (Hsa)
- muc5d: marker via orthology, IEA based on MUC5AC (Hsa)
- nme2a: marker via orthology, IEA based on NME2 (Hsa)
- nme2b.1: marker via orthology, IEA based on NME1 (Hsa), NME2 (Hsa)
- nme2b.2: marker via orthology, IEA based on NME2 (Hsa)
- ogg1: implicated via orthology, IEA based on OGG1 (Hsa)
- pagr1: marker via orthology, IEA based on PAGR1 (Hsa)
- pdgfaa: marker via orthology, IEA based on PDGFA (Hsa)
- pdgfab: marker via orthology, IEA based on PDGFA (Hsa)
- pdgfba: marker via orthology, IEA based on PDGFB (Hsa)
- pdgfbb: marker via orthology, IEA based on PDGFB (Hsa)
- pdpk1a: marker via orthology, IEA based on PDPK1 (Hsa)
- pdpk1b: marker via orthology, IEA based on PDPK1 (Hsa)
- pebp1: marker via orthology, IEA based on PEBP1 (Hsa)
- pik3ca: marker via orthology, IEA based on PIK3CA (Hsa)
- pik3cb: marker via orthology, IEA based on PIK3CB (Hsa)
- pou5f3: marker via orthology, IEA based on POU5F1 (Hsa)
- pparg: marker via orthology, IEA based on PPARG (Hsa)
- prex1: implicated via orthology, IEA based on PREX1 (Hsa)
- ptena: marker via orthology, IEA based on PTEN (Hsa)
- ptenb: marker via orthology, IEA based on PTEN (Hsa)
- ptger2a: marker via orthology, IEA based on PTGER2 (Hsa)
- ptger2b: marker via orthology, IEA based on PTGER2 (Hsa)
- ptgs2a: marker via orthology, IEA based on PTGS2 (Hsa)
- ptgs2b: marker via orthology, IEA based on PTGS2 (Hsa)
- ptk2aa: marker via orthology, IEA based on PTK2 (Hsa)
- ptk2ab: marker via orthology, IEA based on PTK2 (Hsa)
- ptpn13: marker via orthology, IEA based on PTPN13 (Hsa)
- rbm10: implicated via orthology, IEA based on RBM10 (Hsa)
- rela: marker via orthology, IEA based on RELA (Hsa)
- ret: marker via orthology, IEA based on RET (Hsa)
- rhoaa: marker via orthology, IEA based on RHOA (Hsa)
- rhoab: marker via orthology, IEA based on RHOA (Hsa)
- rhoac: marker via orthology, IEA based on RHOA (Hsa)
- rhocb: marker via orthology, IEA based on RHOA (Hsa)
- rictora: marker via orthology, IEA based on RICTOR (Hsa)
- rictorb: marker via orthology, IEA based on RICTOR (Hsa)
- runx1: marker via orthology, IEA based on RUNX1 (Hsa)
- si:ch73-383l1.1: marker via orthology, IEA based on ERBB4 (Hsa)
- si:dkey-30c15.12: marker via orthology, IEA based on CDH1 (Hsa)
- skp2: marker via orthology, IEA based on SKP2 (Hsa)
- slc7a5: marker via orthology, IEA based on SLC7A5 (Hsa)
- smad4a: marker via orthology, IEA based on SMAD4 (Hsa)
- smad4b: marker via orthology, IEA based on SMAD4 (Hsa)
- smo: marker via orthology, IEA based on SMO (Hsa)
- sncga: marker via orthology, IEA based on SNCG (Hsa)
- sncgb: marker via orthology, IEA based on SNCG (Hsa)
- socs2 (suppressor of cytokine signaling 2): marker via orthology, IEA based on SOCS2 (Hsa)
- socs3a: marker via orthology, IEA based on SOCS3 (Hsa)
- socs3b: marker via orthology, IEA based on SOCS3 (Hsa)
- sod2: marker via orthology, IEA based on SOD2 (Hsa)
- sox2: marker via orthology, IEA based on SOX2 (Hsa)
- st14a: marker via orthology, IEA based on ST14 (Hsa)
- st14b (ST14 transmembrane serine protease matriptase b): marker via orthology, IEA based on ST14 (Hsa)
- stk11: marker via orthology, IEA based on STK11 (Hsa)
- tert: marker via orthology, IEA based on TERT (Hsa)
- timp4.1: marker via orthology, IEA based on TIMP4 (Hsa)
- timp4.2: marker via orthology, IEA based on TIMP4 (Hsa)
- timp4.3: marker via orthology, IEA based on TIMP4 (Hsa)
- tlr4ba (toll-like receptor 4b, duplicate a): marker via orthology, IEA based on TLR4 (Hsa)
- tp53: implicated via orthology, IEA based on TP53 (Hsa)
- tsc2: marker via orthology, IEA based on TSC2 (Hsa)
- ttr: marker via orthology, IEA based on TTR (Hsa)
- tymp: marker via orthology, IEA based on TYMP (Hsa)
- vegfaa: marker via orthology, IEA based on VEGFA (Hsa)
- vegfab: marker via orthology, IEA based on VEGFA (Hsa)
- vegfc (vascular endothelial growth factor c): marker via orthology, IEA based on VEGFC (Hsa)
- vegfd: marker via orthology, IEA based on VEGFD (Hsa)
- wrap53: marker via orthology, IEA based on WRAP53 (Hsa)
